Organism: Homo sapiens
Source: ChEA3 tissue library, endocrine glands
Content: genes co-expressed with the factor in samples of this tissue

Co-expressed genes (300):
GBP1P1, CTD-2062F14.2, CPEB1, RP11-484L7.1, LMOD3, GFOD1, ARID5B, VRK3, CDKL1, OSBPL6, H4C15, HMGN1P14, SLC25A48, EMX2, WIPF3, CELF4, PPM1N, AFMID, RASGEF1B, HEPACAM, HTATSF1P1, RP11-113I24.1, POU5F1, KLLN, PLAG1,
DIS3L, TNFSF13B, CEP83, ZNF688, ADRB1, RP11-628J14.1, RIN2, LPAR4, RPSAP48, ANKRD1, PHACTR1, CA14, PDGFA, NCALD, GDPGP1, SLC25A45, PCDHGA10, DNAJB5P1, AC104389.2, SENP2, RP11-38O23.4, RBM22P2, FGF23, AC006509.7, TRIM13,
EFNA5, PRRG3, SCYL3, PBLD, GMFB, RP11-680E19.1, RP11-43P5.1, UBTFL11, AC000367.1, ZNF26, HNF4A, KAT7, CLDN11, GPR35, BACH2, ARHGEF26, PLD5, SINHCAFP3, ZNF414, GPR85, ZNG1E, EEF1A1P31, LYPD4, MARCHF6, BTN3A2,
ST8SIA1, RP11-324H7.1, SEC14L3, TVP23C, KCNJ15, KLRK1, ZNF284, RP11-93O17.2, RP11-15G8.1, STK31, MOGAT3, APOOL, ZNF396, ZNF302, DDX4, HS3ST1, TUBA5P, CACNA1A, ESRRB, TTC39C, CYP2C19, RP11-111M22.2, ZIC1, NTNG1, RBM8B,
MTCO1P14, MAST4, SLC2A4, CDH19, DAW1, ZNG1C, ZNF345, RP11-382D8.5, RBFOX3, AC004386.4, RP11-462B18.1, KMT5C, PLEKHA3, TNIP3, SP110, STON1, KCNJ2, ADD2, RP5-928E24.4, RAB12, SPATA4, NMD3, B3GAT2, TFAP2C, PKP2,
RPS6KA6, HS3ST3B1, MYOG, SCIN, KCNJ3, DPPA3, TCL1B, CEP43, CNKSR2, PRRT2, DNAH3, SLC60A1, SRGAP2B, GPALPP1, GPM6A, CDH15, NPM1P40, MYADML, UBE2N, RPGRIP1, MYB, BMPR1B, HIF3A, LRRC69, CFAP251,
RP11-270M14.1, RP3-499B10.3, MTHFD2P1, KNL1, RP1-34L19.1, DPP6, ZNF578, AC073055.2, AC008686.1, MSX1, LCMT2, ANKS1B, ITPRIPL1, ZBTB8A, CTD-2521M24.4, SEPTIN12, PPM1K, SLC3A1, SH2D3A, APOBEC3D, TMEM68, COMMD4, FZD7, PIGW, NEK5,
SCGB2A2, NAALADL2, RP11-503N18.5, RPL23AP15, RNF122, LIPH, NOG, IL1RAPL1, DNMT3A, SARDH, HMGB1P39, MIX23, MACC1, PDCD4, SRGAP1, MAEL, TPM4P1, GANC, C19orf67, USP8, GPR12, NHSL1, CARMIL1, TNFRSF17, LAMB4,
MIXL1, TEX11, BEND2, CHST5, BUB1B, RP11-290O12.1, ZNF273, RP11-257K9.8, BUB1, NKX3-1, FGF8, ABCB5, SAMD15, BUB3P1, H2AC1, ZNF18, RPL12P13, SENP5, GRM3, UBE2D4, RNF168, MSR1, MAFF, MORN3, PAX5,
ZNF321P, CRIPT, ARHGAP42P5, SGCG, RP11-694O4.1, SCN11A, PRAME, SPRYD7, EYA1, MLLT3, DNAJC24, LETM1, KLRG1, IL10, LUZP4, MAST3, LRRC4C, SSR1, AC005086.2, NOX4, SUSD5, AMER2, OTC, CHMP4B, RP13-93L13.2,
WNT3, RP11-312J18.5, FHIT, TRAV26-2, CTD-2184D3.1, NEURL1, ST3GAL2, CA5A, AL353898.1, NEUROD2, VMAC, RP11-29O13.1, TTC17, RHOXF2B, METTL8, FAM124A, SIX3, L1TD1, MTCO2P12, ADAMTS4, BTBD7P1, SHOX, AL022578.1, EFCAB12, RP11-209A2.1,
TRAV4, SENP7, RP11-475C16.1, NUDT6, TP63, ZNF320, MLANA, GPR83, RPS2P45, GRIN2A, AURKB, ZNF732, PXT1, SYCP3, MIR1915HG, RP13-492C18.2, MARCKSL1P2, RPS6P21, CCR6, SFT2D3, STMP1, SLC30A4, AIPL1, CACNA1G, MYOZ3

Transcription factor: DLX6 (distal-less homeobox 6)
